Organism: Homo sapiens
Source: KEA3, KinomeScan library
Content: kinases bound by a drug in KINOMEscan assays

Kinases bound (4):
- JAK1 (Janus kinase 1)
- JAK2 (Janus kinase 2)
- JAK3 (Janus kinase 3)
- TYK2 (tyrosine kinase 2)

Set: Ruxolitinib
